Organism: Homo sapiens
Source: miEAA, GO Annotations indirect mature

microRNAs (14):
- hsa-miR-574-5p
- hsa-miR-3187-3p
- hsa-miR-3650
- hsa-miR-3911
- hsa-miR-335-5p
- hsa-miR-616-3p
- hsa-miR-4257
- hsa-miR-7108-5p
- hsa-miR-6847-5p
- hsa-miR-663b
- hsa-miR-147a
- hsa-miR-4529-5p
- hsa-miR-644a
- hsa-miR-6867-5p

microRNA set: homocarnosine synthase activity (GO:0102102)
